Organism: Homo sapiens
Source: Enrichr library HuBMAP ASCT plus B augmented w RNAseq Coexpression
Set type: marker genes of a cell type
Resource: https://hubmapconsortium.github.io/ccf-asct-reporter/

Genes (102):
SEMA6D, THY1, MMP16, TSPAN11, PLPPR4, KCNJ8, DDR2, SLIT3, RELN, COL14A1, ADGRL2, RUNX1T1, PDGFRA, COL4A2, MAP1B, LRCH2, ADAMTSL1, TMEM98, COL11A1, EDNRB, FBXL7, FIBIN, COL3A1, PDZRN3, FERMT2,
DOK5, FSTL1, COL4A1, DZIP1, ITSN1, FREM1, DPYSL3, COL5A2, ADAMTS12, WASF3, MAGI1, MPDZ, GJA1, BGN, FLNC, PTPN21, GFRA1, PTN, FAT4, SMARCA1, ZNF423, SFRP1, NLGN1, ANTXR1, SULF1,
ZFHX4, PCDH18, GPC6, CDH11, EFS, TCEAL7, LMOD1, LIFR, BOC, TRPC4, PRKG1, ZNF521, CRMP1, EDIL3, PABPC5, LDB2, ETV1, ANK2, FNDC4, TMEM47, C1QTNF5, CALD1, CACNA2D1, PARD3B, FAM13C,
PRKD1, MASP1, ANGPTL2, NTM, CSRNP3, PAMR1, PRRX1, PTPRD, SLIT2, IGFBP5, PTPRG, RGS4, HEPH, COL1A2, GUCY1A2, CXCL12, FBN1, DKK3, POSTN, PCDHB15, FRZB, CPE, CDO1, KCNT2, EDNRA,
PCDHGB7, NES

Gene list: Inh L1 Lamp5 Nmbr (id:268)
